# defense response to bacterium (GO:0042742)

Organism: Arabidopsis thaliana
Source: miEAA, GO Annotations indirect mature

microRNAs (5):
ath-miR398b-3p, ath-miR163, ath-miR398a-3p, ath-miR400, ath-miR398c-3p
